negative regulation of circadian rhythm
Sus scrofa, Gene Ontology annotations

Any process that stops, prevents, or reduces the frequency, rate or extent of a circadian rhythm behavior.

Identifier: GO:0042754
Synonyms: down regulation of circadian rhythm; down-regulation of circadian rhythm; downregulation of circadian rhythm
Parent terms: is a regulation of circadian rhythm; is a negative regulation of biological process
Regulates: negatively regulates circadian rhythm
Child terms with annotated genes: negative regulation of circadian sleep/wake cycle, sleep (1)
Aspect: biological process
Evidence codes: IEA electronic annotation

Genes annotated directly: involved in, IEA (6):
- CIPC (CLOCK interacting pacemaker)
- CRY1 (cryptochrome circadian regulator 1)
- CRY2 (cryptochrome circadian regulator 2)
- PIWIL2 (piwi like RNA-mediated gene silencing 2)
- SFPQ (splicing factor proline and glutamine rich)
- SIN3A (SIN3 transcription regulator family member A)

Further genes annotated to more specific terms (1):
- GHRL (ghrelin and obestatin prepropeptide)
